Organism: Drosophila melanogaster
Source: FlyBase phenotype annotations (phenotypic class, or the anatomical structure affected)

Genes whose perturbation gives this phenotype (2):
- rictor (rapamycin-insensitive companion of Tor): rictor<77A> (larval stage, heat sensitive) PMID:26054799; rictor<305A> (larval stage, heat sensitive) PMID:26054799
- Sin1 (SAPK-interacting protein 1): Sin1<e03756> (larval stage, heat sensitive) PMID:26054799

Phenotype: cytoplasmic stress granule
